Curated Gene Ontology annotations of one organism
Evidence codes: ISS sequence or structural similarity

mitochondrial inner membrane (cellular component, GO:0005743)
- MT-CYB (Cytochrome b): located in, ISS

Organism: Petromyscus collinus
